Organism: Mus musculus
Source: Gene Ontology annotations
Aspect: biological process
Evidence codes: IBA biological aspect of ancestor; IMP mutant phenotype

Genes annotated directly (2):
- Bicdl1 (BICD family like cargo adaptor 1): involved in, IMP PMID:20360680; IBA
- Bicdl2 (BICD family like cargo adaptor 2): involved in, IBA

GO term: Golgi to secretory granule transport
The directed movement of proteins from the Golgi to a secretory granule. The secretory granule is a membrane-bounded particle, usually protein, formed in the granular endoplasmic reticulum and the Golgi complex.
Identifier: GO:0055107
Parent terms: is a intracellular transport
